Organism: Homo sapiens
Source: TFLink, small-scale evidence

Targets (38):
- ANG (angiogenin): inferred by curator [TRRUST]; PMID 29087512, 17511960
- ANGPTL4 (angiopoietin like 4): inferred by curator [KEGG_via_DoRothEA, TRED, TRRUST]; PMID 17202159, 15190076, 29087512, 27899662
- APOA1 (apolipoprotein A1): inferred by curator [TRED]; PMID 17202159
- CAT (catalase): inferred by curator [TRRUST]; PMID 18048767, 29087512
- CCND1 (cyclin D1): inferred by curator [TRED]; PMID 17202159
- CCND2 (cyclin D2): inferred by curator [TRED]; PMID 17202159
- CPT1B (carnitine palmitoyltransferase 1B): inferred by curator [TRED]; PMID 17202159
- CPT2 (carnitine palmitoyltransferase 2): inferred by curator [TRED]; PMID 17202159
- CYP4A11 (cytochrome P450 family 4 subfamily A member 11): inferred by curator [TRED]; PMID 17202159
- FCER1A (Fc epsilon receptor Ia): inferred by curator [TRED]; PMID 17202159
- GADD45A (growth arrest and DNA damage inducible alpha): inferred by curator [TRED]; PMID 17202159
- GADD45B (growth arrest and DNA damage inducible beta): inferred by curator [TRED]; PMID 17202159
- GADD45G (growth arrest and DNA damage inducible gamma): inferred by curator [TRED]; PMID 17202159
- GLYAT (glycine-N-acyltransferase): inferred by curator [TRRUST]; PMID 18048767, 29087512
- HSD11B1 (hydroxysteroid 11-beta dehydrogenase 1): inferred by curator [TRED]; PMID 17202159
- HSD11B2 (hydroxysteroid 11-beta dehydrogenase 2): inferred by curator [TRRUST]; PMID 15591138, 29087512
- LIPA (lipase A, lysosomal acid type): inferred by curator [TRED]; PMID 17202159
- LPL (lipoprotein lipase): inferred by curator [KEGG_via_DoRothEA, TRED, TRRUST]; PMID 17202159, 29087512, 10634806, 27899662
- MED1 (mediator complex subunit 1): inferred by curator [TRED]; PMID 17202159
- MYB (MYB proto-oncogene, transcription factor): inferred by curator [TRED]; PMID 17202159
- MYC (MYC proto-oncogene, bHLH transcription factor): inferred by curator [TRED]; PMID 17202159
- NOL3 (nucleolar protein 3): inferred by curator [TRED]; PMID 17202159
- PDHA1 (pyruvate dehydrogenase E1 subunit alpha 1): inferred by curator [TRED]; PMID 17202159
- PDK4 (pyruvate dehydrogenase kinase 4): inferred by curator [TRRUST]; PMID 29087512, 15955060
- RELA (RELA proto-oncogene, NF-kB subunit): inferred by curator [TRED]; PMID 17202159
- SAT1 (spermidine/spermine N1-acetyltransferase 1): electrophoretic mobility shift assay, inferred by curator [HTRI, TRRUST]; PMID 22900683, 29087512, 14506281
- SCARB1 (scavenger receptor class B member 1): inferred by curator [TRED]; PMID 17202159
- SCGB1D1 (secretoglobin family 1D member 1): inferred by curator [TRED]; PMID 17202159
- SEMA6B (semaphorin 6B): chromatin immunoprecipitation assay, inferred by curator [GTRD, TRED]; PMID 27924024, 17202159
- SERPINE1 (serpin family E member 1): inferred by curator [TRED]; PMID 17202159
- SLC26A1 (solute carrier family 26 member 1): inferred by curator [TRRUST]; PMID 29087512, 14506281
- SLC38A1 (solute carrier family 38 member 1): inferred by curator [TRRUST]; PMID 29087512, 14506281
- SOD1 (superoxide dismutase 1): inferred by curator [TRRUST]; PMID 18048767, 29087512
- TIMP1 (TIMP metallopeptidase inhibitor 1): inferred by curator [TRRUST]; PMID 29087512, 17511960
- TXN (thioredoxin): inferred by curator [TRRUST]; PMID 18048767, 29087512
- UCP2 (uncoupling protein 2): chromatin immunoprecipitation assay, inferred by curator [GTRD, TRED]; PMID 27924024, 17202159
- UCP3 (uncoupling protein 3): inferred by curator [TRED]; PMID 17202159
- VEGFA (vascular endothelial growth factor A): inferred by curator [TRED]; PMID 17202159

Transcription factor: PPARD (peroxisome proliferator activated receptor delta)
